# bronchiolitis

Organism: Homo sapiens
Source: Harmonizome dataset GeneRIF Biological Term Annotations
Set type: biological term
Association: gene-biological term associations from literature-supported statements describing functions of genes
Measurement: association by literature curation

A lung disease that is an inflammation of the bronchioles, the smallest air passages of the lungs. It is caused by viruses and bacteria. The disease has_symptom cough, has_symptom wheezing, has_symptom shortness of breath, has_symptom fever, has_symptom nasal flaring in infants and has_symptom bluish skin due to lack of oxygen. (Human Disease Ontology, DOID_2942)

Genes (61):
AGER, CCL2, CCL3, CCL5, CCR5, CD14, CD28, CD40, CD40LG, CHI3L1, CLC, COL5A1, COL5A2, CTLA4, CX3CL1, CXCL10, CXCL11, CXCL8, CXCL9, CXCR3, DEFB4A, EDN1, FOXP3, GC, HSPB2,
ICAM1, IFI27, IFNG, IFNL3, IL10, IL13, IL17A, IL18, IL1R1, IL23A, IL6, IL9, KIR2DS5, MBL2, MMP7, MMP8, MMP9, MUC1, NFKBIA, NOD2, PRDX2, SCGB1A1, SFTPA1, SFTPD, TAB1,
TIMP1, TLR1, TLR2, TLR3, TLR4, TLR6, TLR9, TNF, TNFRSF8, TNFSF13B, VDR
